Organism: Homo sapiens
Source: Probes & Drugs

Targets (6):
- ATG4B (autophagy related 4B cysteine peptidase): biochemical pActivity 4.96
- HPGD (15-hydroxyprostaglandin dehydrogenase): biochemical pActivity 4.6
- KDM4E (lysine demethylase 4E): biochemical pActivity 4.4
- MAPT (microtubule associated protein tau): biochemical pActivity 4.45
- PLA2G1B (phospholipase A2 group IB): biochemical pActivity 4.9
- POLB (DNA polymerase beta): biochemical pActivity 4.05

Compound: WAY-335430
